# regulation of proteasome assembly

Organism: Sus scrofa
Source: Gene Ontology annotations
Aspect: biological process
Evidence codes: IEA electronic annotation

Any process that modulates the rate, frequency, or extent of the aggregation, arrangement and bonding together of a mature, active proteasome complex.

Genes annotated directly (1):
- UBLCP1 (ubiquitin like domain containing CTD phosphatase 1): involved in, IEA

Identifier: GO:0090364
Parent terms: is a regulation of protein-containing complex assembly
Regulates: regulates proteasome assembly
